Organism: Rattus norvegicus
Source: Gene Ontology annotations
Aspect: biological process
Evidence codes: IBA biological aspect of ancestor; IEA electronic annotation; IEP expression pattern; IMP mutant phenotype; ISO sequence orthology; ISS sequence or structural similarity

Genes annotated directly (6):
- Ern1 (endoplasmic reticulum to nucleus signaling 1): involved in, IEA; ISO
- Mmp14 (matrix metallopeptidase 14): involved in, IEP PMID:14766216
- Nos2 (nitric oxide synthase 2): involved in, IEP PMID:15800493
- Prok1 (prokineticin 1): involved in, IBA
- Prok2 (prokineticin 2): involved in, IBA; ISO
- Zeb2 (zinc finger E-box binding homeobox 2): involved in, IMP PMID:31881206

Genes annotated directly: involved in, ISS; ISO (4):
Loxl2, Dlg1, Cd34, Xbp1

Genes annotated directly: involved in, ISO (7):
Tek Calca Thap1 Hmgb1 Nppb Bmpr2 Prkx

Genes annotated directly: acts upstream of or within, ISO (7):
- Apoa1 (apolipoprotein A1)
- Capsl (calcyphosine-like)
- Lipa (lipase A, lysosomal acid type)
- Pik3cb (phosphatidylinositol-4,5-bisphosphate 3-kinase, catalytic subunit beta)
- Scarb1 (scavenger receptor class B, member 1)
- Vegfa (vascular endothelial growth factor A)
- Vstm4 (V-set and transmembrane domain containing 4)

Shown not to apply (1):
- Angpt4 (angiopoietin 4): involved in, ISO

Further genes annotated to more specific terms (9):
- Bmp4 (bone morphogenetic protein 4)
- Bmper (BMP-binding endothelial regulator)
- Epha2 (Eph receptor A2)
- Fam222a (family with sequence similarity 222, member A)
- Gabrb3 (gamma-aminobutyric acid type A receptor subunit beta 3)
- Itgb1bp1 (integrin subunit beta 1 binding protein 1)
- Nrarp (Notch-regulated ankyrin repeat protein)
- Sema5a (semaphorin 5A)
- Tgfbr1 (transforming growth factor, beta receptor 1)

GO term: endothelial cell proliferation
The multiplication or reproduction of endothelial cells, resulting in the expansion of a cell population. Endothelial cells are thin flattened cells which line the inside surfaces of body cavities, blood vessels, and lymph vessels, making up the endothelium.
Identifier: GO:0001935
Parent terms: is a epithelial cell proliferation
Child terms with annotated genes: blood vessel endothelial cell proliferation involved in sprouting angiogenesis (6); vascular endothelial cell proliferation (3)
